Organism: Mus musculus
Source: Alliance of Genome Resources disease annotations
Evidence codes: IEA electronic annotation

Associated genes (1):
- Nus1 (NUS1 dehydrodolichyl diphosphate synthase subunit): implicated via orthology, IEA based on NUS1 (Hsa)

Disease: congenital disorder of glycosylation Iaa
A congenital disorder of glycosylation I that is characterized by fibroblasts with reduced dolichol profiles and enhanced accumulation of free cholesterol and has material basis in homozygous mutation in the NUS1 gene on chromosome 6q22.
Identifier: DOID:0080553
Synonyms: CDG1AA; congenital disorder of glycosylation 1aa; congenital disorder of glycosylation type 1AA; congenital disorder of glycosylation type Iaa
Parent terms: is a congenital disorder of glycosylation type I; is a autosomal recessive disease
